ZNF611 (zinc finger protein 611)
Homo sapiens, TransmiR v3, ChIP-seq

Level 1: binding at a predicted promoter (20):
hsa-mir-10396a, hsa-mir-1284, hsa-mir-30c-1, hsa-mir-30e, hsa-mir-3122, hsa-mir-330, hsa-mir-3609, hsa-mir-3648-2, hsa-mir-3664, hsa-mir-383, hsa-mir-4526, hsa-mir-4638, hsa-mir-4668, hsa-mir-5190, hsa-mir-548ar, hsa-mir-548u, hsa-mir-583, hsa-mir-6780b, hsa-mir-8075, hsa-mir-9986

Level 2: binding at a promoter supported by high-throughput data (5):
hsa-mir-8077, hsa-mir-3162, hsa-mir-7704, hsa-mir-7706, hsa-mir-4633
